ODR4 (Homo sapiens): relations recorded in curated interaction databases

ODR4 interacts with ADAM18 (BioGRID) [PMID 33961781]; AMIGO1 (BioGRID) [PMID 33961781]; ASIC1 (BioGRID) [PMID 33961781]; ASIC4 (BioGRID) [PMID 33961781]; ATM (IntAct/BioGRID) [PMID 26496610]; BTN3A2 (BioGRID) [PMID 33961781]; BTN3A3 (BioGRID) [PMID 33961781]; CACNG4 (BioGRID) [PMID 33961781]; CCDC107 (BioGRID) [PMID 33961781]; CCDC47 (BioGRID) [PMID 35271311]; CD244 (BioGRID) [PMID 33961781]; CD27 (BioGRID) [PMID 33961781]; CD79A (BioGRID) [PMID 33961781]; CDHR5 (BioGRID) [PMID 33961781]; CEACAM21 (BioGRID) [PMID 33961781]; CHMP6 (BioGRID) [PMID 33961781]; CIT (BioGRID) [PMID 31586073]; COMT (BioGRID) [PMID 33961781]; CUL7 (BioGRID) [PMID 31343991]; CYBC1 (BioGRID) [PMID 33961781]; CYLD (BioGRID) [PMID 27591049]; CYP26B1 (BioGRID) [PMID 33961781]; CYP3A7 (BioGRID) [PMID 33961781]; DDRGK1 (BioGRID) [PMID 32807901, 33961781]; DLK1 (BioGRID) [PMID 33961781].
ODR4 interacts with DUOXA2 (BioGRID) [PMID 33961781]; FAM177A1 (IntAct/BioGRID) [PMID 26186194, 28514442, 33961781]; FAS (BioGRID) [PMID 33961781]; FAXC (BioGRID) [PMID 33961781]; FMR1NB (BioGRID) [PMID 33961781]; GPM6A (BioGRID) [PMID 33961781]; GPRC5B (BioGRID) [PMID 33961781]; GRB2 (IntAct/BioGRID) [PMID 21706016]; HLA-B (BioGRID) [PMID 33961781]; HLA-C (BioGRID) [PMID 33961781]; HLA-DMB (BioGRID) [PMID 33961781]; HM13 (BioGRID) [PMID 33961781]; HRAS (IntAct) [PMID 30194290]; HSCB (IntAct/BioGRID) [PMID 28380382]; IL27RA (BioGRID) [PMID 33961781]; ILVBL (BioGRID) [PMID 33961781]; KDF1 (BioGRID) [PMID 33961781]; KRAS (IntAct/BioGRID) [PMID 30194290]; LRATD2 (BioGRID) [PMID 33961781]; LRIG1 (BioGRID) [PMID 33961781]; LRRC25 (BioGRID) [PMID 33961781]; LRRC3B (BioGRID) [PMID 33961781]; MAPT (IntAct) [PMID 35063084]; NAPA (BioGRID) [PMID 33961781]; NAPG (BioGRID) [PMID 33961781].
ODR4 interacts with NPL (BioGRID) [PMID 33961781]; NRAS (IntAct/BioGRID) [PMID 30194290]; NUP35 (BioGRID) [PMID 32344865]; OTULINL (BioGRID) [PMID 31056421]; PCDHA12 (BioGRID) [PMID 33961781]; PCDHA4 (BioGRID) [PMID 33961781]; PCDHB3 (BioGRID) [PMID 33961781]; PLPPR2 (BioGRID) [PMID 33961781]; PRKN (BioGRID) [PMID 35256949]; PRMT1 (BioGRID) [PMID 34728620]; PSMD14 (BioGRID) [PMID 30745168]; PTPRCAP (BioGRID) [PMID 33961781]; REEP5 (BioGRID) [PMID 33961781]; REEP6 (BioGRID) [PMID 33961781]; RETREG3 (BioGRID) [PMID 33961781]; SAYSD1 (BioGRID) [PMID 33961781]; SEC61B (BioGRID) [PMID 35271311]; SEC62 (BioGRID) [PMID 33961781]; SLAMF1 (BioGRID) [PMID 33961781]; SLC51B (BioGRID) [PMID 33961781]; SNAI1 (BioGRID) [PMID 29331416]; SNX27 (BioGRID) [PMID 34315543]; SPACA9 (BioGRID) [PMID 33961781]; TCL1A (BioGRID) [PMID 33961781]; TIGIT (BioGRID) [PMID 33961781].
ODR4 interacts with TMEM9B (BioGRID) [PMID 33961781]; TMX1 (BioGRID) [PMID 33961781]; TP53 (BioGRID) [PMID 32807901]; TRIM67 (BioGRID) [PMID 36215168]; TYROBP (BioGRID) [PMID 33961781]; UBE2M (BioGRID) [PMID 28581483]; UBE2O (BioGRID) [PMID 36273042]; UBXN4 (BioGRID) [PMID 26389662]; UFL1 (BioGRID) [PMID 32807901]; UFSP2 (BioGRID) [PMID 28162770]; VIRMA (BioGRID) [PMID 29507755]; ZRANB1 (BioGRID) [PMID 35944360].